Organism: Homo sapiens
Source: miEAA, GO Annotations indirect mature

microRNAs (58):
- hsa-miR-100-5p
- hsa-miR-106b-5p
- hsa-miR-10a-5p
- hsa-miR-122-5p
- hsa-miR-1226-3p
- hsa-miR-1281
- hsa-miR-136-3p
- hsa-miR-17-5p
- hsa-miR-197-3p
- hsa-miR-19a-3p
- hsa-miR-19b-3p
- hsa-miR-20a-5p
- hsa-miR-20b-5p
- hsa-miR-210-3p
- hsa-miR-218-5p
- hsa-miR-296-3p
- hsa-miR-3121-3p
- hsa-miR-3123
- hsa-miR-3155a
- hsa-miR-3155b
- hsa-miR-3160-5p
- hsa-miR-3178
- hsa-miR-3187-3p
- hsa-miR-335-5p
- hsa-miR-375-3p
- hsa-miR-3925-5p
- hsa-miR-3976
- hsa-miR-411-5p
- hsa-miR-4435
- hsa-miR-4524a-3p
- hsa-miR-4524b-3p
- hsa-miR-4632-3p
- hsa-miR-4701-5p
- hsa-miR-4714-3p
- hsa-miR-4716-5p
- hsa-miR-4755-3p
- hsa-miR-4778-3p
- hsa-miR-4781-3p
- hsa-miR-484
- hsa-miR-519d-3p
- hsa-miR-539-5p
- hsa-miR-548s
- hsa-miR-5680
- hsa-miR-588
- hsa-miR-615-3p
- hsa-miR-6752-3p
- hsa-miR-6785-3p
- hsa-miR-6795-3p
- hsa-miR-6801-3p
- hsa-miR-6810-3p
- hsa-miR-6823-5p
- hsa-miR-6826-3p
- hsa-miR-6832-5p
- hsa-miR-6846-3p
- hsa-miR-6875-3p
- hsa-miR-877-3p
- hsa-miR-92a-3p
- hsa-miR-93-5p

microRNA set: locomotion (GO:0040011)
